microRNA set: KLRD1
Species: Homo sapiens
Database: miEAA, miRTarBase mature

microRNAs (60):
hsa-miR-5583-3p hsa-miR-129-1-3p hsa-miR-4779 hsa-miR-519b-3p hsa-miR-129-2-3p hsa-miR-454-3p hsa-miR-301b-3p hsa-miR-4463 hsa-miR-301a-3p hsa-miR-5047 hsa-miR-365b-3p hsa-miR-5700 hsa-miR-452-3p hsa-miR-99b-3p hsa-miR-532-5p hsa-miR-6516-5p hsa-miR-1261 hsa-miR-6512-3p hsa-miR-4266 hsa-miR-130b-3p hsa-miR-5094 hsa-miR-106b-5p hsa-miR-4641 hsa-miR-3666 hsa-miR-93-5p
hsa-miR-500a-5p hsa-miR-1243 hsa-miR-7156-3p hsa-miR-519d-3p hsa-miR-1206 hsa-miR-186-5p hsa-miR-3121-5p hsa-miR-1301-3p hsa-miR-651-5p hsa-miR-526b-3p hsa-miR-99a-3p hsa-miR-20a-5p hsa-miR-4295 hsa-miR-20b-5p hsa-miR-4695-5p hsa-miR-6811-3p hsa-miR-519a-3p hsa-miR-17-5p hsa-miR-6514-3p hsa-miR-6796-3p hsa-miR-6720-5p hsa-miR-151a-3p hsa-miR-501-5p hsa-miR-183-5p hsa-miR-130a-3p
hsa-miR-106a-5p hsa-miR-4633-5p hsa-miR-6516-3p hsa-miR-3133 hsa-miR-4276 hsa-miR-4499 hsa-miR-365a-3p hsa-miR-106a-3p hsa-miR-5190 hsa-miR-519c-3p
